# HYPERTRICHOSIS

Organism: Homo sapiens
Source: Enrichr library GeDiPNet 2023
Set type: genes associated with a disease
Resource: http://gedipnet.bicnirrh.res.in/

Genes (79):
- SLC29A3 (solute carrier family 29 member 3)
- HNRNPK (heterogeneous nuclear ribonucleoprotein K)
- PDHA1 (pyruvate dehydrogenase E1 subunit alpha 1)
- NDUFV2 (NADH:ubiquinone oxidoreductase core subunit V2)
- TLK2 (tousled like kinase 2)
- ASXL1 (ASXL transcriptional regulator 1)
- KCNK4 (potassium two pore domain channel subfamily K member 4)
- UROS (uroporphyrinogen III synthase)
- GNA14 (G protein subunit alpha 14)
- NDUFV1 (NADH:ubiquinone oxidoreductase core subunit V1)
- SMO (smoothened, frizzled class receptor)
- BLM (BLM RecQ like helicase)
- SMARCA4 (SWI/SNF related BAF chromatin remodeling complex subunit ATPase 4)
- USP9X (ubiquitin specific peptidase 9 X-linked)
- BCS1L (BCS1 ubiquinol-cytochrome c reductase complex chaperone)
- ABCC9 (ATP binding cassette subfamily C member 9)
- GJB4 (gap junction protein beta 4)
- ARID1B (AT-rich interaction domain 1B)
- TP53 (tumor protein p53)
- NDUFA2 (NADH:ubiquinone oxidoreductase subunit A2)
- INSR (insulin receptor)
- NDUFAF5 (NADH:ubiquinone oxidoreductase complex assembly factor 5)
- NDUFA12 (NADH:ubiquinone oxidoreductase subunit A12)
- IRF2BPL (interferon regulatory factor 2 binding protein like)
- HUWE1 (HECT, UBA and WWE domain containing E3 ubiquitin protein ligase 1)
- ECHS1 (enoyl-CoA hydratase, short chain 1)
- PET100 (PET100 cytochrome c oxidase chaperone)
- GATA1 (GATA binding protein 1)
- NDUFA10 (NADH:ubiquinone oxidoreductase subunit A10)
- TACO1 (translational activator of cytochrome c oxidase I)
- SMARCB1 (SWI/SNF related BAF chromatin remodeling complex subunit B1)
- NDUFS1 (NADH:ubiquinone oxidoreductase core subunit S1)
- NDUFAF2 (NADH:ubiquinone oxidoreductase complex assembly factor 2)
- LIPT1 (lipoyltransferase 1)
- MTFMT (mitochondrial methionyl-tRNA formyltransferase)
- SLC25A24 (solute carrier family 25 member 24)
- IDS (iduronate 2-sulfatase)
- COX10 (cytochrome c oxidase assembly factor heme A:farnesyltransferase COX10)
- TMEM94 (transmembrane protein 94)
- KMT2A (lysine methyltransferase 2A)
- COG7 (component of oligomeric golgi complex 7)
- NDUFA13 (NADH:ubiquinone oxidoreductase subunit A13)
- GLB1 (galactosidase beta 1)
- NDUFS2 (NADH:ubiquinone oxidoreductase core subunit S2)
- PUF60 (poly(U) binding splicing factor 60)
- RNF125 (ring finger protein 125)
- TWIST2 (twist family bHLH transcription factor 2)
- NDUFAF3 (NADH:ubiquinone oxidoreductase complex assembly factor 3)
- SCO2 (synthesis of cytochrome C oxidase 2)
- COX15 (cytochrome c oxidase assembly factor COX15)
- LTBP3 (latent transforming growth factor beta binding protein 3)
- SDHA (succinate dehydrogenase complex flavoprotein subunit A)
- NDUFS4 (NADH:ubiquinone oxidoreductase subunit S4)
- SLC19A3 (solute carrier family 19 member 3)
- NDUFAF6 (NADH:ubiquinone oxidoreductase complex assembly factor 6)
- COXFA4 (cytochrome c oxidase associated subunit FA4)
- VPS37A (VPS37A subunit of ESCRT-I)
- TRAIP (TRAF interacting protein)
- ABCA5 (ATP binding cassette subfamily A member 5)
- NUS1 (NUS1 dehydrodolichyl diphosphate synthase subunit)
- NDUFS3 (NADH:ubiquinone oxidoreductase core subunit S3)
- SOX3 (SRY-box transcription factor 3)
- SETBP1 (SET binding protein 1)
- FOXRED1 (FAD dependent oxidoreductase domain containing 1)
- ARID1A (AT-rich interaction domain 1A)
- SMC1A (structural maintenance of chromosomes 1A)
- CTSC (cathepsin C)
- NDUFA9 (NADH:ubiquinone oxidoreductase subunit A9)
- CPOX (coproporphyrinogen oxidase)
- NDUFS8 (NADH:ubiquinone oxidoreductase core subunit S8)
- SRD5A3 (steroid 5 alpha-reductase 3)
- RAB18 (RAB18, member RAS oncogene family)
- NDUFS7 (NADH:ubiquinone oxidoreductase core subunit S7)
- NDUFB8 (NADH:ubiquinone oxidoreductase subunit B8)
- SOX11 (SRY-box transcription factor 11)
- KCNJ11 (potassium inwardly rectifying channel subfamily J member 11)
- MAN2B1 (mannosidase alpha class 2B member 1)
- NAGLU (N-acetyl-alpha-glucosaminidase)
- SURF1 (SURF1 cytochrome c oxidase assembly factor)
